Organism: Homo sapiens
Source: Harmonizome dataset DISEASES Text-mining Gene-Disease Association Evidence Scores 2025
Set type: disease
Association: gene-disease associations from automated text-mining of biomedical literature
Measurement: association by text-mining

Genes (58):
- CRP (C-reactive protein)
- SSB (small RNA binding exonuclease protection factor La)
- TRIM21 (tripartite motif containing 21)
- CD4 (CD4 molecule)
- LTF (lactotransferrin)
- BPIFA2 (BPI fold containing family A member 2)
- ACE2 (angiotensin converting enzyme 2)
- CD8A (CD8 subunit alpha)
- ACE (angiotensin I converting enzyme)
- TNF (tumor necrosis factor)
- IFNG (interferon gamma)
- TNFRSF25 (TNF receptor superfamily member 25)
- IL6 (interleukin 6)
- TMPRSS2 (transmembrane serine protease 2)
- CA6 (carbonic anhydrase 6)
- GPT (glutamic--pyruvic transaminase)
- ALB (albumin)
- MFSD6 (major facilitator superfamily domain containing 6)
- CTRB2 (chymotrypsinogen B2)
- CTRB1 (chymotrypsinogen B1)
- MUC7 (mucin 7, secreted)
- IL1B (interleukin 1 beta)
- STATH (statherin)
- MUC1 (mucin 1, cell surface associated)
- TAS2R14 (taste 2 receptor member 14)
- IL17A (interleukin 17A)
- IFNA1 (interferon alpha 1)
- ASPG (asparaginase)
- PRTN3 (proteinase 3)
- IL2 (interleukin 2)
- PSMB8 (proteasome 20S subunit beta 8)
- CD19 (CD19 molecule)
- SPINK1 (serine peptidase inhibitor Kazal type 1)
- HERC3 (HECT and RLD domain containing E3 ubiquitin protein ligase 3)
- MDFI (MyoD family inhibitor)
- IL5 (interleukin 5)
- PPEF1 (protein phosphatase with EF-hand domain 1)
- STAT1 (signal transducer and activator of transcription 1)
- CST4 (cystatin S)
- RO60 (Ro60, Y RNA binding protein)
- IL10 (interleukin 10)
- SMR3B (submaxillary gland androgen regulated protein 3B)
- AMY1B (amylase alpha 1B)
- IFNA2 (interferon alpha 2)
- AMY2A (amylase alpha 2A)
- TNFSF13B (TNF superfamily member 13b)
- AMY2B (amylase alpha 2B)
- IL4 (interleukin 4)
- CKMT2 (creatine kinase, mitochondrial 2)
- FURIN (furin, paired basic amino acid cleaving enzyme)
- CKMT1B (creatine kinase, mitochondrial 1B)
- CKB (creatine kinase B)
- MPO (myeloperoxidase)
- CKM (creatine kinase, M-type)
- AMHR2 (anti-Mullerian hormone receptor type 2)
- CSF3 (colony stimulating factor 3)
- GNAT3 (G protein subunit alpha transducin 3)
- AQP5 (aquaporin 5)

Gene set: Parotitis
A parotid disease characterized by the inflammation of one or both parotid glands. (Human Disease Ontology, DOID_10301)
